Relations of Homo sapiens MAP3K4 in MSigDB transcription factor motif sets, through Pathway Commons

MAP3K4 has its expression controlled by EGR1; EGR4; KAT2B; LMO2; TCF3; YY1.